# PPP1R3D

Organism: Homo sapiens
Source: miEAA, miRTarBase mature

microRNAs (28):
hsa-miR-1228-3p, hsa-miR-1260a, hsa-miR-1260b, hsa-miR-188-3p, hsa-miR-25-3p, hsa-miR-302c-5p, hsa-miR-3064-5p, hsa-miR-3143, hsa-miR-3156-3p, hsa-miR-32-5p, hsa-miR-335-5p, hsa-miR-363-3p, hsa-miR-367-3p, hsa-miR-4282, hsa-miR-4301, hsa-miR-4446-5p, hsa-miR-4687-3p, hsa-miR-4690-3p, hsa-miR-552-5p, hsa-miR-5685, hsa-miR-590-3p, hsa-miR-6504-5p, hsa-miR-6508-5p, hsa-miR-6856-3p, hsa-miR-7974,
hsa-miR-8067, hsa-miR-92a-3p, hsa-miR-92b-3p
